Organism: Homo sapiens
Source: Harmonizome dataset GO Biological Process Annotations 2015
Set type: biological process

Genes (19):
- DDX41 (DEAD-box helicase 41)
- GBP2 (guanylate binding protein 2)
- IFNB1 (interferon beta 1)
- IFITM1 (interferon induced transmembrane protein 1)
- NDUFA13 (NADH:ubiquinone oxidoreductase subunit A13)
- XAF1 (XIAP associated factor 1)
- AIM2 (absent in melanoma 2)
- BST2 (bone marrow stromal cell antigen 2)
- ACOD1 (aconitate decarboxylase 1)
- HTRA2 (HtrA serine peptidase 2)
- PLSCR1 (phospholipid scramblase 1)
- TLR3 (toll like receptor 3)
- IRF1 (interferon regulatory factor 1)
- IFITM2 (interferon induced transmembrane protein 2)
- PNPT1 (polyribonucleotide nucleotidyltransferase 1)
- STING1 (stimulator of interferon response cGAMP interactor 1)
- IFITM3 (interferon induced transmembrane protein 3)
- STAT1 (signal transducer and activator of transcription 1)
- TREX1 (three prime repair exonuclease 1)

Gene set: response to interferon-beta
Any process that results in a change in state or activity of a cell or an organism (in terms of movement, secretion, enzyme production, gene expression, etc.) as a result of an interferon-beta stimulus. Interferon-beta is a type I interferon. (Gene Ontology, GO_0035456)
Link: http://amigo.geneontology.org/amigo/term/GO:0035456
